Regulator (lncRNA or gene): PABPC1 (poly(A) binding protein cytoplasmic 1)
Species: Homo sapiens
Database: LncTarD

Positively regulated targets (1):
- BDNF-AS (BDNF antisense RNA): Glioblastoma, RNA stability, cancer progression(-);cell proliferation(-);cell migration(-);cell invasion(-); PMID 32015336
